N-acetylglucosamine-6-sulfatase activity
Sus scrofa, Gene Ontology annotations

Catalysis of the hydrolysis of the 6-sulfate group of the N-acetyl-D-glucosamine 6-sulfate units of heparan sulfate and keratan sulfate.

Identifier: GO:0008449
Synonyms: N-acetylglucosamine-6-sulphatase activity
Parent terms: is a sulfuric ester hydrolase activity
Aspect: molecular function
Evidence codes: IBA biological aspect of ancestor; IEA electronic annotation

Genes annotated directly (3):
- SULF2 (sulfatase 2): enables, IEA; IBA
- GNS (glucosamine (N-acetyl)-6-sulfatase): enables, IEA; IBA
- SULF1 (sulfatase 1): enables, IEA; IBA
